Organism: Mus musculus (genes given as human orthologs)
Source: Harmonizome dataset MPO Gene-Phenotype Associations
Set type: phenotype
Association: gene-phenotype associations from phenotyping studies of knockout mice
Measurement: association by various assays depending on phenotype

Genes (47):
ABCA1, ABCB4, ALPI, C3, CCKAR, CD36, CEL, CLOCK, CYP7A1, CYP8B1, DDI2, DRD2, EGFR, FCER2, FGFR2, GCNT3, HSD17B4, HSD3B7, KRT8, MOGAT2, MRAP2, MUC1, MUC2, NPC1L1, NR0B2,
PEX1, PHEX, PITPNA, PLA2G1B, PLAGL2, PNLIP, PNLIPRP2, RAB8A, RBP2, SLC10A2, SLC15A1, SLC16A1, SLC19A3, SLC23A1, SLC2A8, SLC30A7, SLC34A3, SOAT2, TFRC, TMPRSS6, TREH, VDR

Gene set: abnormal intestinal absorption
any anomaly in the quantity or rate of any nutrient taken up from the contents of the intestine (Mammalian Phenotype Ontology, MP_0001666)
Link: http://www.informatics.jax.org/searches/Phat.cgi?id=MP:0001666
